# 15608061-Table2

Organism: Homo sapiens
Source: Harmonizome dataset GeneSigDB Published Gene Signatures
Set type: PubMedID
Association: gene-PubMedID associations by PubMedID of publication reporting gene signature
Measurement: association by data aggregation

Genes (40):
- PPIA (peptidylprolyl isomerase A)
- LDHA (lactate dehydrogenase A)
- HMGB1 (high mobility group box 1)
- ENO1 (enolase 1)
- NME1 (NME/NM23 nucleoside diphosphate kinase 1)
- AHCY (adenosylhomocysteinase)
- RACK1 (receptor for activated C kinase 1)
- CCNA2 (cyclin A2)
- TGFA (transforming growth factor alpha)
- IGFBP4 (insulin like growth factor binding protein 4)
- CYFIP1 (cytoplasmic FMR1 interacting protein 1)
- DUSP23 (dual specificity phosphatase 23)
- H2AZ1 (H2A.Z variant histone 1)
- PTMA (prothymosin alpha)
- GNG11 (G protein subunit gamma 11)
- CCN2 (cellular communication network factor 2)
- IFITM3 (interferon induced transmembrane protein 3)
- ADNP (activity dependent neuroprotector homeobox)
- DHX9 (DExH-box helicase 9)
- NNMT (nicotinamide N-methyltransferase)
- CAP1 (cyclase associated actin cytoskeleton regulatory protein 1)
- SNCAIP (synuclein alpha interacting protein)
- FSCN1 (fascin actin-bundling protein 1)
- HSPA8 (heat shock protein family A (Hsp70) member 8)
- HIF1A (hypoxia inducible factor 1 subunit alpha)
- FN1 (fibronectin 1)
- SAE1 (SUMO1 activating enzyme subunit 1)
- RPN2 (ribophorin II)
- HMGA1 (high mobility group AT-hook 1)
- DGKQ (diacylglycerol kinase theta)
- ANKRD10 (ankyrin repeat domain 10)
- SRCAP (Snf2 related CREBBP activator protein)
- YWHAZ (tyrosine 3-monooxygenase/tryptophan 5-monooxygenase activation protein zeta)
- TRAP1 (TNF receptor associated protein 1)
- CCT5 (chaperonin containing TCP1 subunit 5)
- UBA52 (ubiquitin A-52 residue ribosomal protein fusion product 1)
- TPT1 (tumor protein, translationally-controlled 1)
- YKT6 (YKT6 vesicular SNARE protein)
- EDN2 (endothelin 2)
- PTPN1 (protein tyrosine phosphatase non-receptor type 1)

Study: PMID:15608061
Link: http://genesigdb.org/genesigdb/signaturedetail.jsp?signatureId=15608061-Table2
